Organism: Homo sapiens
Source: Probes & Drugs

Targets (4):
- JAK3 (Janus kinase 3): biochemical pActivity 6.52
- KCNH2 (potassium voltage-gated channel subfamily H member 2): biochemical pActivity 4.66
- JAK2 (Janus kinase 2): biochemical pActivity 9.25; cellular pActivity 7.78
- JAK1 (Janus kinase 1): biochemical pActivity 8.82

Compound: PD189458
